abnormal visceral endoderm morphology
Mus musculus, Mouse Genome Informatics, Mammalian Phenotype annotations of single-gene genotypes

any structural anomaly of the primitive endoderm-derived tissue which remains in contact with and surrounds the extra-embryonic ectoderm and the epiblast and provides signals for the differentiation and patterning of the epiblast; a small number of visceral endoderm cells also contribute to the endoderm of the embryonic gut

Identifier: MP:0011186
Synonyms: abnormal VE morphology
Parent terms: is a embryo phenotype
Child terms with annotated genes: abnormal anterior visceral endoderm morphology (19); abnormal distal visceral endoderm morphology (5); absent visceral endoderm (1)

Genes whose perturbation gives this phenotype (52):
- Acvr1 (activin A receptor, type 1): Acvr1<tm1Enl>/Acvr1<tm1Enl> PMID:10226013
- Acvr1b (activin A receptor, type 1B): Acvr1b<tm1Enl>/Acvr1b<tm1Enl> PMID:9512518
- Adamts9 (ADAM metallopeptidase with thrombospondin type 1 motif 9): Adamts9<tm1.2Apte>/Adamts9<tm1.2Apte> PMID:27297885
- Amot (angiomotin): Amot<tm1Bhr>/Amot<tm1Bhr> PMID:12676095; Amot<tm1Bhr>/Y PMID:12676095
- Arc (activity regulated cytoskeletal-associated protein): Arc<tm1Amt>/Arc<tm1Amt> PMID:10727859
- Arf4 (ARF GTPase 4): Arf4<Gt(AY0614)Wtsi>/Arf4<Gt(AY0614)Wtsi> PMID:24586199
- Bmpr1a (bone morphogenetic protein receptor, type 1A): Bmpr1a<tm1Bhr>/Bmpr1a<tm1Bhr> PMID:8543149
- Borcs6 (BLOC-1 related complex subunit 6): Borcs6<tm1.1(KOMP)Vlcg>/Borcs6<tm1.1(KOMP)Vlcg> PMID:35726782
- Bptf (bromodomain PHD finger transcription factor): Bptf<Gt(A012C04)Wrst>/Bptf<Gt(A012C04)Wrst> PMID:18794365
- Brca1 (breast cancer 1, early onset): Brca1<tm1Mak>/Brca1<tm1Mak> PMID:8674108
- Cenpu (centromere protein U): Cenpu<tm1Hluo>/Cenpu<tm1Hluo> PMID:23724000
- Cripto (cripto, EGF-CFC family member): Cripto<tm1Mms>/Cripto<tm1Mms> PMID:9790191
- Ctsl (cathepsin L): Ctsl<tm1Cptr>/Ctsl<tm1Cptr> PMID:25222295
- Cubn (cubilin): Cubn<tm1Sarg>/Cubn<tm1Sarg> PMID:16787536
- Dab2 (disabled 2, mitogen-responsive phosphoprotein): Dab2<tm1.1Cpr>/Dab2<tm1.1Cpr> PMID:11927540
- Dad1 (defender against cell death 1): Dad1<tm1Wnt>/Dad1<tm1Wnt> PMID:10720432
- Dhx9 (DExH-box helicase 9): Dhx9<tm1Ehl>/Dhx9<tm1Ehl> PMID:9811865
- Dld (dihydrolipoamide dehydrogenase): Dld<tm1Ptl>/Dld<tm1Ptl> PMID:9405644
- Enpp2 (ectonucleotide pyrophosphatase/phosphodiesterase 2): Enpp2<tm1Mmas>/Enpp2<tm1Mmas> PMID:19808661
- Exosc1 (exosome component 1): Exosc1<em1(IMPC)J>/Exosc1<em1(IMPC)J> PMID:37940010
- Fdxr (ferredoxin reductase): Fdxr<tm1Xch>/Fdxr<tm1Xch> PMID:28747430
- Fosl1 (fos-like antigen 1): Fosl1<tm1Wag>/Fosl1<tm1Wag> PMID:11044407
- Frs2 (fibroblast growth factor receptor substrate 2): Frs2<tm3Scl>/Frs2<tm3Scl> PMID:15870281
- Gata6 (GATA binding protein 6): Gata6<tm1Eno>/Gata6<tm1Eno> PMID:16847256
- Hnf1b (HNF1 homeobox B): Hnf1b<tm1Mya>/Hnf1b<tm1Mya> PMID:10518495
- Htt (huntingtin): Htt<tm1Szi>/Htt<tm1Szi> PMID:7550343
- Itgb1 (integrin beta 1 (fibronectin receptor beta)): Itgb1<tm1Lscd>/Itgb1<tm1Lscd> PMID:7544312
- l11Jus3: l11Jus3/l11Jus3 PMID:12955145
- l11Jus42: l11Jus42/l11Jus42 PMID:16466971
- Lama1 (laminin, alpha 1): Lama1<tm1.1Olf>/Lama1<tm1.1Olf> PMID:16100707
- Lamtor1 (late endosomal/lysosomal adaptor, MAPK and MTOR activator 1): Lamtor1<tm1Moka>/Lamtor1<tm1Moka> PMID:19177150
- Mapk1 (mitogen-activated protein kinase 1): Mapk1<tm1Melo>/Mapk1<tm1Melo> PMID:14502223
- Mesd (mesoderm development LRP chaperone): Mesd<tm1Bch>/Mesd<tm1Bch> PMID:21337463
- Myh9 (myosin, heavy polypeptide 9, non-muscle): Myh9<tm1Maco>/Myh9<tm1Maco> PMID:15292239
- Nf2 (neurofibromin 2): Nf2<tm1Tyj>/Nf2<tm1Tyj> PMID:9171370
- Nodal (nodal growth differentiation factor): Nodal<tm1Rob>/Nodal<tm2Rob> PMID:12091315
- Nr5a2 (nuclear receptor subfamily 5, group A, member 2): Nr5a2<tm1Lex>/Nr5a2<tm1Lex> PMID:15831456
- Pik3c3 (phosphatidylinositol 3-kinase catalytic subunit type 3): Pik3c3<tm1.1Fawa>/Pik3c3<tm1.1Fawa> PMID:21283715
- Pikfyve (phosphoinositide kinase, FYVE type zinc finger containing): Pikfyve<tm1Tssk>/Pikfyve<tm1Tssk> PMID:23322734
- Pknox1 (Pbx/knotted 1 homeobox): Pknox1<tm1Fbla>/Pknox1<tm1Fbla> PMID:20826531
- Pofut2 (protein O-fucosyltransferase 2): Pofut2<tm2.2Bch>/Pofut2<tm2.2Bch> PMID:27297885
- Rab7 (RAB7, member RAS oncogene family): Rab7<tm1.2Ywd>/Rab7<tm1.2Ywd> PMID:22990867
- Rbm14 (RNA binding motif protein 14): Rbm14<em1Wli>/Rbm14<em1Wli> PMID:31794640
- Rybp (RING1 and YY1 binding protein): Rybp<tm1Nisa>/Rybp<tm1Nisa> PMID:16055728
- Serpinb5 (serine (or cysteine) peptidase inhibitor, clade B, member 5): Serpinb5<tm1Zha>/Serpinb5<tm1Zha> PMID:14985257
- Smad1 (SMAD family member 1): Smad1<tm1Rob>/Smad1<tm1Rob> PMID:11566864
- Smad2 (SMAD family member 2): Smad2<tm1Enl>/Smad2<tm1Enl> PMID:9655392
- Smad4 (SMAD family member 4): Smad4<tm1Mak>/Smad4<tm1Mak> PMID:9420335; Smad4<tm1.1Rob>/Smad4<tm1.1Rob> PMID:15215210
- Tsg101 (tumor susceptibility gene 101): Tsg101<tm1Mak>/Tsg101<tm1Mak> PMID:11172041
- Txnrd1 (thioredoxin reductase 1): Txnrd1<tm1.1Ees>/Txnrd1<tm1.1Ees> PMID:17697936
- Vmp1 (vacuole membrane protein 1): Vmp1<tm1a(KOMP)Wtsi>/Vmp1<tm1a(KOMP)Wtsi> PMID:31526472
- Zfr (zinc finger RNA binding protein): Zfr<tm1Reb>/Zfr<tm1Reb> PMID:11283266

Further genes annotated to more specific terms (14):
Apc, Chd1, Cnbp, Flrt3, Gdf3, Hhex, Ino80, Knk, Med12, Plpp3, Pou2f1, Qki, Trim33, Zic3
